# monoatomic cation transport

Organism: Candidozyma auris
Source: Gene Ontology annotations
Aspect: biological process
Evidence codes: IEA electronic annotation

The directed movement of a monoatomic cation, into, out of or within a cell, or between cells, by means of some agent such as a transporter or pore. Monatomic cations (also called simple cations) are positively charged ions consisting of exactly one atom.

Genes annotated directly: acts upstream of or within, IEA (35):
- CJI97_004859
- B9J08_001254
- B9J08_001183
- B9J08_002173
- CJI97_000263
- B9J08_002491
- B9J08_000969
- CJI97_003591
- CJI97_002879
- CJI97_001608
- CJI97_003848
- B9J08_002080
- CJI97_002911
- B9J08_000804
- B9J08_003776
- CJI97_004407
- CJI97_005293
- CJI97_000435
- CJI97_002271
- CJI97_004958
- CJI97_001729
- CJI97_002035
- CJI97_002435
- CJI97_000805
- CJI97_000025
- B9J08_000262
- CJI97_001423
- CJI97_001889
- CJI97_004686
- CJI97_000849
- B9J08_004494
- CJI97_000988
- CJI97_005607
- CJI97_000177
- CJI97_000855

Further genes annotated to more specific terms (60):
B9J08_000002, B9J08_000003, B9J08_000020, B9J08_000258, B9J08_000418, B9J08_000473, B9J08_000517, B9J08_000831, B9J08_000867, B9J08_001005, B9J08_001150, B9J08_001162, B9J08_001185, B9J08_001360, B9J08_001677, B9J08_001701, B9J08_001784, B9J08_001856, B9J08_001893, B9J08_002108, B9J08_002110, B9J08_002199, B9J08_002464, B9J08_002699, B9J08_002725,
B9J08_002789, B9J08_002836, B9J08_002855, B9J08_002950, B9J08_003002, B9J08_003040, B9J08_003341, B9J08_003508, B9J08_003518, B9J08_003529, B9J08_003537, B9J08_003657, B9J08_004012, B9J08_004593, B9J08_004933, B9J08_005221, B9J08_005285, B9J08_005395, B9J08_005509, CCH1, CJI97_000010, CJI97_000259, CJI97_000494, CJI97_000678, CJI97_001026,
CJI97_001421, CJI97_001444, CJI97_002493, CJI97_002517, CJI97_002891, CJI97_003416, CJI97_003732, CJI97_004011, CJI97_005478, PMR1

Identifier: GO:0006812
Parent terms: is a monoatomic ion transport
Child terms with annotated genes: metal ion transport (52); monoatomic cation transmembrane transport (47)
